ceramide 1-phosphate transfer activity
Canis lupus familiaris, Gene Ontology annotations

Removes a ceramide 1-phosphate from a membrane or a monolayer lipid particle, transports it through the aqueous phase while protected in a hydrophobic pocket, and brings it to an acceptor membrane or lipid particle.

Identifier: GO:1902388
Synonyms: ceramide 1-phosphate carrier activity
Parent terms: is a phospholipid transfer activity; is a ceramide transfer activity
Aspect: molecular function
Evidence codes: IBA biological aspect of ancestor; IEA electronic annotation

Genes annotated directly (1):
- MTTP (microsomal triglyceride transfer protein): enables, IEA

Genes annotated directly: enables, IBA; IEA (4):
- CPTP (ceramide-1-phosphate transfer protein)
- GLTP (glycolipid transfer protein)
- GLTPD2 (glycolipid transfer protein domain containing 2)
- PLEKHA8 (pleckstrin homology domain containing A8)
